CEP41
Homo sapiens, miEAA, NPInter mature

microRNAs (6):
hsa-miR-30d-3p, hsa-miR-30e-3p, hsa-miR-30b-3p, hsa-miR-214-3p, hsa-miR-30a-3p, hsa-miR-30c-1-3p
